Organism: Homo sapiens
Source: ChEA3 tissue library, ovary
Content: genes co-expressed with the factor in samples of this tissue

Co-expressed genes (300):
TMPRSS4, EFNA1, SMIM22, BROX, TSTD1, DHRS3, CLDN4, BCL10, VAMP8, RAP2B, BIK, CLDN7, TMEM265, IAH1, RP11-544M22.13, CD82, CYSTM1, SOX4, C1orf210, IRF9, PSENEN, S100A11, MPZL2, TMEM35B, SLC39A11,
STMP1, CXADR, TPI1P4, B3GNT7, VWA5A, PSME1, GSTP1, TMED4, TMEM59, PSME2, YPEL5, MPZL3, IRF6, GSTK1, OST4, SELENOK, MT1F, DAMA-236L13.20, AGR3, RAB3D, PRSS8, MAP3K13, SPCS2, IQCK, TRAF3IP2,
ING3, C2orf68, CD9, NDUFB2, OVOL1, AP1M2, PER2, SPCS2P4, NAMPTP1, TMEM179B, TMBIM6, DPY30, HMGN2P4, SLPI, FAM76A, IRF1, LAPTM4A, DCP1A, DNALI1, SGPL1, IL1RN, PSMB8, F11R, UBE2B, IFITM1,
AC006483.5, COX6A1, TMPRSS3, LAMTOR2, DAD1, CXCL3, ACTBP2, TMEM139, DNAJC19, CLCF1, ATP6V1G1, SUSD6, SLC44A4, DNAJB1, UCP2, FAAH2, ARL6IP5, SMPDL3B, NCOA7, GLUL, ST7, PARD6B, CASP2, ALDOA, OCIAD2,
LNX1, DAAM1, RP11-288E14.2, PRR15L, CRIP1, KIAA0040, ARID5B, RPL21P12, TM2D1, RP11-956J14.2, MLF1, RP11-14K2.1, PAN3, RP11-16E23.4, PMAIP1, PDZK1IP1, SLC25A3P1, NUDT19, C6orf62, KLF10, FOLR1, ARLN, AIG1, OSER1, SEC22B,
NAALADL2, PGM2L1, NR4A2, RP11-118F2.2, RP11-320P11.1, C1orf116, TMBIM4, UQCR10, IFITM3, NBDY, PSMB9, MTPAP, THYN1, ATP6V1F, CDH1, EAPP, TMEM258, SSR4, COQ10B, SAT1, RPS3AP50, OCLN, RPS19, ABI1, USP4,
CACUL1, B3GNT3, SNRPEP2, PRR13, TMEM219, FBXO6, SERINC5, NMI, DAZAP2, SERF2, B2M, DOK5, ABHD16A, GAPDHP72, RP4-781L3.1, FRMD4B, KLK8, CNOT4, CXCL8, FTLP2, CCL20, SRI, UFC1, CFAP126, MAP3K8,
ELF1, BLNK, CHCHD5, WDR83OS, ZNF165, SEM1, IFI27, NDUFC2-KCTD14, TOB1, VGLL1, ACTBP11, HMGCL, RPL5P25, NDUFS2, SH3YL1, C11orf52, FOXP1, GNG5, DGUOK, TMEM45B, RP11-40H20.5, CDK2AP2, SLX4IP, RNASEK-C17orf49, MAK,
RP11-1035H13.3, LDHAP4, PIGT, CTD-2583A14.9, TPI1, FMC1, PAFAH1B2, EIF4EBP3, SAP18, DUSP10, TMEM254, LMBRD1, TMEM50B, SLC30A7, UBC, ATP6V0B, BST2, ROMO1, MRPL36, SELENOW, C19orf53, OSCP1, PLSCR1, IFITM2, COX5B,
ACP1, SKP1, RP11-330L19.2, NFKBIA, CARD16, BCAP31, USP2, TM9SF2, RFXANK, PLAUR, TOR1AIP2, COA3, ARF6, TM4SF1, MDH2, UBE2D4, DEDD, RP11-254A17.1, UBA52P7, COMMD6, PPP1CB, APOOL, TECR, RBM4, UBE2L6,
GALM, DEPP1, TRAPPC2B, STX19, RPL7P56, TMEM9, H3-3B, DNAJA1, DPAGT1, MYO6, ARRDC3, RPL15P1, CTSV, TMEM60, SDHD, RPL3P2, RPP21, RUBCN, MAPK1IP1L, CHP1, COX7A2, ACTG1P21, TMEM41A, SELENBP1, RP11-886H22.1,
PRDX2, GPNMB, CTA-242H14.1, EHF, BHLHE40, SCNM1, HSPD1P8, STK17B, SYPL1, TMEM14A, TNFSF13, NME5, NPC2, CUTA, ABRACL, GPN1, CAPZA2, ARF4, ZFAND2A, CFAP96, RP11-762I7.5, COX14, RP11-815N9.2, ECH1, CXCL1

Transcription factor: ELF3 (E74 like ETS transcription factor 3)
